positive regulation of lysosome organization (GO:1905673)
Homo sapiens, miEAA, GO Annotations indirect mature

microRNAs (32):
hsa-miR-107, hsa-miR-10b-5p, hsa-miR-1178-3p, hsa-miR-181a-2-3p, hsa-miR-29a-5p, hsa-miR-29b-3p, hsa-miR-30a-5p, hsa-miR-30b-5p, hsa-miR-30c-5p, hsa-miR-30d-5p, hsa-miR-30e-5p, hsa-miR-3189-5p, hsa-miR-3691-5p, hsa-miR-376b-5p, hsa-miR-376c-5p, hsa-miR-3920, hsa-miR-3939, hsa-miR-4752, hsa-miR-4758-3p, hsa-miR-5093, hsa-miR-5191, hsa-miR-5699-5p, hsa-miR-588, hsa-miR-6509-3p, hsa-miR-659-3p,
hsa-miR-6769a-3p, hsa-miR-6818-5p, hsa-miR-7114-5p, hsa-miR-8056, hsa-miR-8485, hsa-miR-875-3p, hsa-miR-9-5p
